ZNF787 (zinc finger protein 787)
Homo sapiens, ChEA3, GTEx co-expression library

Content: the 300 genes whose expression follows the factor's most closely across GTEx samples

Co-expressed genes (300):
MED11, NSUN5, ZMAT5, MSRB1, XKR8, BORCS6, NUDT22, TMED1, FBXO6, SH2B2, ZNF524, GEMIN7, MXD3, TIMM17B, RARA-AS1, CHMP6, B9D2, DNTTIP1, SDHAF2, APBA3, PPCDC, RHOG, SNAI3, AGTRAP, UBALD2,
SWSAP1, YIPF1, PPP4C, SCNM1, DYSF, IGFLR1, QTGAL, SPI1, FAM89B, GNG5, FADD, STK16, BRMS1, FRAT2, POLR1H, C19orf38, ZNF467, NFE2, FUT7, PAM16, SLC9A8, GPSM3, GRK6, LENG1, TSEN34,
ZNF672, RAB5IF, AP5B1, LSM10, CDA, NCF4, CFP, S1PR4, NQO2, NAIF1, PEAK3, MAP2K3, RASGRP4, SLC22A4, SHKBP1, APOBR, WAS, SIGLEC5, RAB43, NME6, LILRB3, STXBP2, NCF1B, C3orf86P, USB1,
DHRSX, NOP10, BACC1, RGS19, CYREN, LILRA2, ICAM3, RNPEPL1, RIN3, SELPLG, OSCAR, FRAT1, HCK, H2BC4, ZNF408, DOK3, PRELID1, ZNF341, FPR1, PSTPIP1, DHRS13, SLX1A, TMUB1, RGL4, PELATON,
TYROBP, CCDC22, LAMTOR2, SIGLEC7, ST20, RRP12, RFXANK, ZNF586, NCF1C, CST7, SIGLEC9, GPATCH3, ZDHHC18, RNF113A, TWF2, TREML2, LRRC25, PRAM1, CTU1, ARL11, TREML3P, VAV1, MED18, IFITM2, LINC00528,
MTMR14, NLRP12, DEDD, LINC00937, RELT, MYO1F, NRBF2, TNFRSF10C, SIRPB1, GMIP, FGD3, GRAMD1A, ARAF, GPR141, ADGRG3, IL10RB, SLC16A3, LILRA6, CD300LF, GLT1D1, SENCR, TIPE2, SHLD1, MIIP, SECTM1,
ARRB2, MAP2K6, TFEB, FCER1G, GP9, BIN2, SDF2, CLEC4A, ALPL, NINJ2, VASP, RNASEK, CXCR1, SUPT4H1, CYB561D2, RNF167, MLX, PIK3CD-AS1, CEACAM3, APBB1IP, WRAP53, C6orf47, IGSF6, C16orf54, TAF12,
NCF1, HBB, COMMD5, LST1, CEACAM4, ZNF865, WRAP73, NCF2, R3HDM4, RPS6KA1, VNN3P, RAB24, C14orf93, CDC26, TBXAS1, SNX20, MPPE1, HRH2, TLR9, BIN3, LIN37, CKLF, ARHGDIB, C1orf162, AGO2,
CYTH4, LINC01270, NLRC4, CLP1, PADI4, SIGLEC14, LILRA1, ADAM8, INTS15, MYD88, MEFV, NCF4-AS1, CSF2RA, SIRT6, CEACAM21, VSIR, TRABD, MAD2L1BP, CYBC1, LINC02285, TEPSIN, PMF1, SLC12A9, ARHGAP9, NFE4,
PTCRA, CD300C, VSTM1, HBA2, SOWAHD, FFAR2, FGR, TMEM86B, BCKDK, HSPBAP1, CARD8-AS1, ALOX5AP, PGS1, ADGRE2, STX10, POLR2J, H3-3A, CYBA, LINC00862, SIRPB2, JAML, ZC3H3, LILRA5, ZNF319, FLOT2,
C5AR2, ZNF18, HDAC10, TMLHE, ISY1, GMFG, LPAR2, TRIM21, SDHAF3, TADA2B, BCL2L12, TMEM60, SCO2, APOBEC3A, IL6R, BANP, KCNE1, S100Z, CIDEB, MED16, TFIP11, RAC2, FPR2, CHCHD5, ZNF438,
PLBD1, ZNF394, NFAM1, CPPED1, DPEP2, FERMT3, CFLAR-AS1, CARS2, CNPY3, NUBP1, CHMP2A, PYCARD, LY6G6F, IL17RA, KIAA2013, ATP6V0B, TTI2, FCGR1BP, PIRAT1, TANGO2, NUTM2B-AS1, ZNF746, XPO6, AQP9, NADK
